# POU2F2 (POU class 2 homeobox 2) (part 3 of 4)

Organism: Homo sapiens
Source: GTRD 20.06
Method: at least one ChIP-seq meta-cluster of the factor in the promoter, -1000 to +100 bp from the transcription start site

Bound genes, continued:
IMPA1, IMPA2, IMPDH2, INAFM1, INCENP, ING1, ING2, ING2-DT, ING3, ING4, ING5, INIP, INKA2, INO80, INO80B, INO80B-WBP1, INO80C, INO80D, INO80E, INPP1, INPP4B, INPP5A, INPP5B, INPP5D, INPP5K,
INPPL1, INSC, INSIG1, INSIG1-DT, INTS1, INTS10, INTS11, INTS12, INTS13, INTS14, INTS15, INTS2, INTS4, INTS5, INTS6, INTS6-AS1, INTS6L, INTS6L-AS1, INTS7, INTS9, INTU, INVS, IP6K2, IPCEF1, IPMK,
IPO11, IPO13, IPO4, IPO7, IPO8, IPO9-AS1, IPPK, IQCB1, IQCC, IQCH, IQCH-AS1, IQCK, IQGAP1, IQGAP2, IQSEC1, IRAG1-AS1, IRAG2, IRAK1BP1, IRAK3, IRAK4, IREB2, IRF1, IRF2, IRF2-DT, IRF2BP1,
IRF2BP2, IRF3, IRF4, IRF5, IRF7, IRF8, IRF9, IRGM, IRGQ, ISCA2, ISCU, ISG15, ISG20, ISG20L2, ISLR2, ISOC1, ISOC2, IST1, ISY1, ISY1-RAB43, ITCH, ITFG1, ITFG2, ITFG2-AS1, ITGA1,
ITGA3, ITGA4, ITGA5, ITGA7, ITGA9, ITGAE, ITGAL, ITGAX, ITGB1, ITGB1BP1, ITGB2, ITGB3BP, ITGB5, ITGB6, ITGB7, ITGB8, ITGB8-AS1, ITK, ITM2C, ITPKA, ITPKB-IT1, ITPR1, ITPR1-DT, ITPR2, ITPR3,
ITPRIP, ITSN1, ITSN2, IVD, IVNS1ABP, IWS1, IZUMO4, JADE1, JADE2, JAG1, JAG2, JAK2, JAK3, JAML, JARID2, JKAMP, JMJD1C, JMJD4, JMJD6, JMJD7, JMJD7-PLA2G4B, JMJD8, JMY, JOSD1, JPT1,
JPT2, JPX, JRK, JRKL, JSRP1, JTB, JTB-DT, JUN, JUNB, JUND, JUP, KANSL1, KANSL1-AS1, KANSL1L, KANSL2, KANSL3, KARS1, KAT14, KAT5, KAT6B, KAT7, KAT8, KATNA1, KATNAL1, KATNAL2,
KATNB1, KATNBL1, KATNIP, KAZALD1, KAZALD1-DT, KBTBD2, KBTBD3, KBTBD4, KBTBD6, KBTBD6-DT, KBTBD7, KCMF1, KCNAB2, KCNAB3, KCNC3, KCNH4, KCNIP2, KCNIP2-AS1, KCNJ16, KCNMB4, KCNN3, KCNN4, KCNQ1OT1, KCTD1, KCTD10,
KCTD12, KCTD13, KCTD16, KCTD18, KCTD2, KCTD20, KCTD21-AS1, KCTD5, KCTD6, KCTD7, KCTD9, KDELR1, KDELR2, KDM1A, KDM1B, KDM2A, KDM2B, KDM3A, KDM3B, KDM4A, KDM4B, KDM4C, KDM4D, KDM5A, KDM5B,
KDM5C, KDM5D, KDM6B, KDM7A, KDM7A-DT, KDM8, KDSR, KDSR-DT, KEAP1, KGD4, KHDC1, KHDC1-AS1, KHDC4, KHDRBS1, KHK, KHNYN, KIAA0040, KIAA0232, KIAA0319L, KIAA0513, KIAA0753, KIAA0825, KIAA0930, KIAA1143, KIAA1191,
KIAA1586, KIAA1671, KIAA1958, KICS2, KIDINS220, KIF11, KIF13A, KIF13B, KIF14, KIF15, KIF16B, KIF18A, KIF18B, KIF20A, KIF20B, KIF21A, KIF23, KIF23-AS1, KIF27, KIF2C, KIF3A, KIF3B, KIF4A, KIF5B, KIF9,
KIFBP, KIFC2, KIN, KIRREL3, KIT, KIZ, KLC1, KLC2, KLF10, KLF13, KLF16, KLF2, KLF2-DT, KLF6, KLF7, KLHDC1, KLHDC10, KLHDC2, KLHDC3, KLHDC4, KLHDC8A, KLHDC8B, KLHDC9, KLHL11, KLHL12,
KLHL17, KLHL18, KLHL20, KLHL21, KLHL25, KLHL26, KLHL27, KLHL3, KLHL5, KLHL6, KLHL7, KLHL8, KLHL9, KLKP1, KLLN, KLRG1, KLRK1, KMT2A, KMT2C, KMT2D, KMT2E, KMT5B, KMT5C, KNOP1, KNSTRN,
KNTC1, KPNA1, KPNA2, KPNA5, KPNA6, KPNB1, KPNB1-DT, KPTN, KRABD2, KRABD4, KRABD5, KRAS, KRCC1, KRI1, KRIT1, KRR1, KRT7, KRTCAP2, KRTDAP, KSR1, KTI12, KXD1, KYAT1, KYAT3, L2HGDH,
L3HYPDH, L3MBTL2, LACC1, LACTB, LACTB2, LACTB2-AS1, LAMA5, LAMP1, LAMP3, LAMTOR1, LAMTOR3, LAMTOR4, LAMTOR5, LAMTOR5-AS1, LANCL1, LANCL2, LAP3, LAPTM4A, LAPTM5, LARGE1, LARP1, LARP1B, LARP4, LARP4B, LARP4B-DT,
LARS1, LARS2, LAS1L, LASP1, LATS1, LATS2, LAX1, LBH, LBHD1, LCA5, LCA5L, LCDR, LCK, LCLAT1, LCMT2, LCN10, LCN15, LCOR, LCORL, LCP1, LCP2, LCT-AS1, LDAH, LDB1, LDB2,
LDC1P, LDHA, LDHB, LDLR, LDLRAD4, LDLRAP1, LEF1, LEF1-AS1, LEKR1, LEMD2, LEMD3, LENG1, LENG8, LENG8-AS1, LENG9, LEO1, LEPR, LEPROT, LETM1, LETM2, LGALS1, LGALS3BP, LGALS8, LGALS8-AS1, LGALS9,
LGMN, LGR4, LHB, LIAS, LIG1, LIG3, LIG4, LILRB1, LIMA1, LIMD1, LIMD2, LIMK2, LIMS1, LIN37, LIN54, LIN7C, LIN9, LINC-PINT, LINC00240, LINC00309, LINC00327, LINC00426, LINC00467, LINC00471, LINC00494,
LINC00515, LINC00528, LINC00574, LINC00620, LINC00635, LINC00641, LINC00652, LINC00662, LINC00667, LINC00680, LINC00682, LINC00853, LINC00863, LINC00869, LINC00877, LINC00881, LINC00886, LINC00910, LINC00921, LINC00926, LINC00937, LINC00960, LINC00973, LINC00996, LINC01010,
LINC01012, LINC01013, LINC01053, LINC01089, LINC01126, LINC01128, LINC01132, LINC01134, LINC01140, LINC01152, LINC01159, LINC01215, LINC01227, LINC01258, LINC01275, LINC01317, LINC01347, LINC01348, LINC01353, LINC01366, LINC01409, LINC01410, LINC01426, LINC01431, LINC01465,
LINC01480, LINC01503, LINC01506, LINC01531, LINC01547, LINC01551, LINC01562, LINC01569, LINC01572, LINC01585, LINC01607, LINC01623, LINC01625, LINC01635, LINC01644, LINC01671, LINC01686, LINC01711, LINC01775, LINC01781, LINC01844, LINC01864, LINC01871, LINC01920, LINC01970,
LINC02022, LINC02028, LINC02029, LINC02090, LINC02139, LINC02166, LINC02174, LINC02202, LINC02205, LINC02210, LINC02210-CRHR1, LINC02236, LINC02265, LINC02268, LINC02274, LINC02282, LINC02288, LINC02324, LINC02328, LINC02363, LINC02389, LINC02391, LINC02404, LINC02453, LINC02458,
LINC02482, LINC02541, LINC02569, LINC02576, LINC02579, LINC02613, LINC02614, LINC02615, LINC02642, LINC02709, LINC02733, LINC02739, LINC02777, LINC02800, LINC02846, LINC02851, LINC02863, LINC02898, LINC02901, LINC02909, LINC02944, LINC02980, LINC02981, LINC02984, LINC02987,
LINC03009, LINC03011, LINC03014, LINC03021, LINC03034, LINC03040, LINC03050, LINC03052, LINC03062, LINC03100, LINC03143, LINC03146, LINS1, LIPA, LIPG, LIPH, LIPT1, LIPT2, LIPT2-AS1, LITAF, LITATS1, LIX1L, LIX1L-AS1, LLGL2, LLPH,
LLPH-DT, LMAN1, LMAN2, LMAN2L, LMBR1, LMBR1L, LMBRD1, LMBRD2, LMF1, LMF2, LMLN, LMNA, LMNB1, LMNB1-DT, LMNTD2, LMO1, LMO3, LMO4, LMO7, LMOD1, LMTK2, LNCATV, LNPEP, LNPK, LOC100128548,
LOC100128770, LOC100130357, LOC100130612, LOC100288637, LOC100289230, LOC100421116, LOC100422399, LOC100505942, LOC100506235, LOC100506444, LOC100506474, LOC100507053, LOC100507250, LOC100652758, LOC100996437, LOC100996660, LOC101926907, LOC101927344, LOC101927377, LOC101927413, LOC101927572, LOC101927588, LOC101927822, LOC101927993, LOC101928053,
LOC101928893, LOC101929270, LOC101929408, LOC101929538, LOC101929566, LOC101929609, LOC101929698, LOC102723324, LOC102723690, LOC102723701, LOC102724087, LOC105369167, LOC105370103, LOC105370460, LOC105370489, LOC105370532, LOC105370777, LOC105370792, LOC105370969, LOC105371062, LOC105371240, LOC105371734, LOC105371773, LOC105371899, LOC105372295,
LOC105372430, LOC105372480, LOC105372705, LOC105373496, LOC105373888, LOC105374971, LOC105375924, LOC105376314, LOC105377134, LOC105378482, LOC107984643, LOC107984948, LOC107985126, LOC107985792, LOC107986277, LOC122526780, LOC124900238, LOC124900275, LOC124900305, LOC124900339, LOC124900375, LOC124900414, LOC124900430, LOC124900886, LOC124901355,
LOC124901405, LOC124901499, LOC124902280, LOC124902453, LOC124902769, LOC124902860, LOC124902923, LOC124903031, LOC124903629, LOC124903667, LOC124904154, LOC124904478, LOC124904522, LOC124904613, LOC124904631, LOC124904695, LOC124904769, LOC124904795, LOC124904890, LOC124904917, LOC124905134, LOC124905170, LOC124906209, LOC124907725, LOC127814295,
LOC388282, LOC389602, LOH12CR2, LONP1, LONP2, LONRF1, LPAR5, LPCAT1, LPCAT3, LPCAT4, LPIN1, LPIN2, LPIN3, LPP, LPXN, LRBA, LRCH3, LRCH4, LRIF1, LRIG1, LRIG2, LRIG2-DT, LRP10, LRP11-AS1, LRP12,
LRP2BP, LRP3, LRP4-AS1, LRP6, LRPAP1, LRPPRC, LRR1, LRRC1, LRRC14, LRRC28, LRRC34, LRRC37A3, LRRC37A5P, LRRC37A6P, LRRC37B, LRRC4, LRRC40, LRRC41, LRRC42, LRRC45, LRRC46, LRRC47, LRRC51, LRRC56, LRRC57,
LRRC58, LRRC59, LRRC61, LRRC71, LRRC75B, LRRC8A, LRRC8B, LRRC8C, LRRC8D, LRRCC1, LRRD1, LRRFIP2, LRRIQ3, LRRK1, LRSAM1, LRWD1, LSG1, LSM1, LSM11, LSM14A, LSM14B, LSM2, LSM4, LSM5, LSM6,
LSM7, LSM8, LSP1, LSR, LTA, LTA4H, LTAP1, LTBP2, LTBP3, LTBP4, LTN1, LTO1, LUC7L, LUC7L2, LUC7L3, LUZP1, LXN, LY6E, LY6G5C, LY75, LY75-CD302, LY86, LY86-AS1, LY9, LYN,
LYPLA1, LYPLA2, LYPLAL1, LYPLAL1-DT, LYRM1, LYRM2, LYRM4, LYRM7, LYRM9, LYSET, LYSMD1, LYSMD3, LYST, LZIC, LZTFL1, LZTR1, LZTS2, M6PR, MAB21L3, MACC1, MACC1-AS1, MACF1, MACIR, MACO1, MACROH2A1,
MAD1L1, MAD2L1, MAD2L1BP, MAD2L2, MADCAM1, MADD, MAEA, MAF1, MAFA, MAGOH, MAGOH-DT, MAGOHB, MAGT1, MAHAC, MAIP1, MAK, MAK16, MALAT1, MALSU1, MALT1, MAML2, MAN1A1, MAN1A2, MAN1B1, MAN1B1-DT,
MAN2A1, MAN2A2, MAN2B1, MAN2C1, MANBAL, MANEA, MANEA-DT, MANEAL, MANF, MAP1A, MAP1LC3A, MAP1LC3B, MAP1LC3B2, MAP1S, MAP2K1, MAP2K2, MAP2K4, MAP2K5, MAP3K11, MAP3K12, MAP3K13, MAP3K14, MAP3K2, MAP3K2-DT, MAP3K3,
MAP3K5, MAP3K7, MAP3K7CL, MAP3K8, MAP3K9, MAP3K9-DT, MAP4, MAP4K1, MAP4K3-DT, MAP4K4, MAP4K5, MAP7, MAP7-AS1, MAP7D1, MAP9, MAPDA, MAPK1, MAPK12, MAPK14, MAPK1IP1L, MAPK3, MAPK6, MAPK6-DT, MAPK7, MAPK8IP3,
MAPKAP1, MAPKAPK3, MAPKAPK5, MAPKAPK5-AS1, MAPKBP1, MAPRE2, MARCHF3, MARCHF5, MARCHF6, MARCHF6-DT, MARCHF7, MARCHF8, MARCKS, MARF1, MARK4, MARS1, MARS2, MASCRNA, MAST1, MASTL, MAT2A, MAT2B, MATCAP1, MATCAP2, MATN1,
MATN1-AS1, MATR3, MAU2, MAVS, MAX, MAZ, MBD1, MBD3, MBD4, MBD5, MBD6, MBIP, MBL1P, MBLAC2, MBNL1, MBNL2, MBOAT2, MBTD1, MBTPS1, MBTPS2, MC1R, MC5R, MCAT, MCCC1, MCCC2,
MCEE, MCEMP1, MCFD2, MCL1, MCM2, MCM3, MCM3AP, MCM4, MCM5, MCM7, MCM8, MCM8-AS1, MCMBP, MCOLN1, MCOLN2, MCPH1, MCPH1-DT, MCRIP2, MCRS1, MCTP1, MCTP2, MCU, MCUB, MCUR1, MDC1,
MDFIC, MDGA1, MDH1, MDH1B, MDH2, MDM2, MDM4, MDN1, MDP1, ME1, ME2, MEA1, MEAF6, MEAK7, MECP2, MECR, MED1, MED10, MED11, MED13, MED14, MED15, MED16, MED17, MED18,
MED19, MED20, MED22, MED23, MED24, MED25, MED26, MED27, MED28, MED28-DT, MED29, MED30, MED4, MED6, MED7, MED8, MED9, MEF2A, MEF2C, MEF2C-AS1, MEF2C-AS2, MEF2D, MEGF10, MEGF8, MEI1,
MEIOC, MEIS2, MELTF, MEMO1, MEOX1, MEPCE, MESD, METAP1, METAP1D, METAP2, Metazoa_SRP, METTL1, METTL13, METTL14, METTL14-DT, METTL15, METTL16, METTL17, METTL18, METTL21A, METTL22, METTL23, METTL25, METTL25B, METTL2A,
METTL2B, METTL3, METTL4, METTL5, METTL6, METTL8, METTL9, MEX3C, MFAP1, MFAP3, MFF, MFF-DT, MFGE8, MFN1, MFN2, MFSD1, MFSD11, MFSD2A, MFSD8, MGAT1, MGAT2, MGAT3, MGAT4B, MGAT5, MGC16275,
MGLL, MGME1, MGMT, MGRN1, MGST3, MIA2, MIA2-AS1, MIA3, MIATNB, MIB2, MICAL1, MICAL2, MICAL3, MICB, MICOS10, MICOS10-DT, MICOS13, MICU1, MICU2, MID1IP1, MIDEAS, MIDN, MIEF1, MIEN1, MIF,
MIF4GD, MIF4GD-DT, MIGA1, MIGA2, MIIP, MILIP, MILR1, MIMS1, MINCR, MINDY2, MINDY2-DT, MINDY4, MIOS, MIPEP, MIPEPP3, MIR100HG, MIR106B, MIR1245B, MIR128-1, MIR1284, MIR1289-1, MIR1302-3, MIR1302-8, MIR1322, MIR142HG,
MIR150, MIR153-1, MIR1538, MIR155HG, MIR17HG, MIR181A2HG, MIR191, MIR193BHG, MIR194-2HG, MIR210, MIR210HG, MIR2113HG, MIR2114, MIR223HG, MIR22HG, MIR23A, MIR27A, MIR3124, MIR3142HG, MIR3143, MIR3150BHG, MIR3153, MIR3178, MIR3180-5, MIR3187,
MIR3188, MIR3190, MIR3199-2, MIR320A, MIR339, MIR3613, MIR3651, MIR3662, MIR3667HG, MIR3678, MIR3680-1, MIR3680-2, MIR3684, MIR378D2HG, MIR3912, MIR3913-1, MIR3928, MIR3945, MIR425, MIR4294, MIR4322, MIR4421, MIR4425, MIR4434, MIR4435-2HG,
MIR4437, MIR4449, MIR4453HG, MIR4470, MIR4471, MIR4479, MIR4482, MIR4487, MIR4493, MIR449C, MIR4505, MIR4507, MIR4512, MIR4513, MIR4515, MIR4519, MIR4521, MIR4522, MIR4527HG, MIR4530, MIR4531, MIR4537, MIR4538, MIR4638, MIR4645,
MIR4659B, MIR4672, MIR4674, MIR4727, MIR4733, MIR4734, MIR4736, MIR4754, MIR4757, MIR4795, MIR5087, MIR5091, MIR5093, MIR5188, MIR5189, MIR5194, MIR5195, MIR548AC, MIR548AL, MIR548AY, MIR548H2, MIR548U, MIR5588, MIR567, MIR5695,
MIR5700, MIR5708, MIR6077, MIR6083, MIR6090, MIR623, MIR634, MIR6728, MIR6781, MIR6790, MIR6815, MIR6821, MIR6853, MIR6871, MIR7-3, MIR7-3HG, MIR759, MIR762HG, MIR7845, MIR7848, MIR9-1HG, MIR93, MIR933, MIRLET7I, MIRLET7IHG,
MIS12, MIS18A, MIS18BP1, MISFA, MISO1, MITD1, MIX23, MKI67, MKKS, MKLN1, MKLN1-AS, MKNK1, MKNK2, MKRN1, MKRN2, MKS1, MLEC, MLF1, MLF1-DT, MLF2, MLH1, MLH3, MLLT1, MLLT10, MLST8,
MMAB, MMACHC, MMADHC, MME, MMP11, MMP17, MMP25, MMP9, MMS19, MMS22L, MMUT, MNAT1, MND1, MNDA, MNMIP1, MNS1, MNT, MNX1, MOAP1, MOB1B, MOB3A, MOB4, MOCS2, MOCS2-DT, MOCS3,
MOGS, MOK, MON1B, MON2, MORC2, MORC2-AS1, MORC3, MORF4L2, MORN2, MORN5, MOSMO, MOSPD1, MOSPD2, MOSPD3, MPC2, MPDU1, MPDU1-AS1, MPEG1, MPHOSPH10, MPHOSPH8, MPI, MPLKIP, MPND, MPP7, MPPE1,
MPST, MPV17, MPZL3, MR1, MREG, MRFAP1L2, MRI1, MRM1, MRM2, MRM3, MRO, MROH1, MROH8, MRPL1, MRPL10, MRPL11, MRPL12, MRPL13, MRPL15, MRPL16, MRPL17, MRPL18, MRPL19, MRPL20, MRPL20-AS1,
MRPL21, MRPL22, MRPL27, MRPL28, MRPL3, MRPL30, MRPL32, MRPL33, MRPL34, MRPL35, MRPL37, MRPL38, MRPL39, MRPL4, MRPL40, MRPL44, MRPL45, MRPL47, MRPL48, MRPL49, MRPL50, MRPL51, MRPL52, MRPL53, MRPL54,
MRPL55, MRPL57, MRPL58, MRPL9, MRPS10, MRPS11, MRPS12, MRPS14, MRPS15, MRPS16, MRPS17, MRPS18B, MRPS18C, MRPS2, MRPS21, MRPS22, MRPS23, MRPS24, MRPS25, MRPS27, MRPS28, MRPS30, MRPS30-DT, MRPS31, MRPS31P5,
MRPS33, MRPS34, MRPS35, MRPS5, MRPS6, MRPS9, MRRF, MRS2, MRTFA, MRTO4, MS4A1, MS4A14, MS4A7, MSANTD2, MSANTD2-AS1, MSANTD3, MSANTD4, MSC, MSC-AS1, MSH2, MSH3, MSH4, MSH6, MSL2, MSL3,
MSMO1, MSMP, MSN, MSRA, MSRB1, MST1, MSTO1, MT1E, MT1X, MT2A, MTA2, MTA3, MTBP, MTCH1, MTCH2, MTCL2, MTCO3P47, MTCP1, MTDH, MTERF1, MTERF3, MTERF4, MTF1, MTF2, MTFMT,
MTFR1, MTFR2, MTG1, MTG2, MTHFD1L, MTHFD2, MTHFD2L, MTHFR, MTHFSD, MTIF2, MTIF3, MTLN, MTMR10, MTMR12, MTMR14, MTMR2, MTMR4, MTMR9, MTND1P35, MTOR, MTPN, MTR, MTRES1, MTREX, MTRF1,
MTRFR, MTRR, MTSS1, MTTP, MTUS1, MTX1, MTX2, MTX3, MUC1, MUC12-AS1, MUC13, MUCL1, MUL1, MUS81, MUTYH, MVB12A, MVD, MVK, MVP, MX1, MX2, MXD4, MXI1, MXRA8, MYADM,
MYB, MYBBP1A, MYBL1, MYBL2, MYBPC2, MYBPH, MYC, MYCBP, MYCBP2, MYCBP2-AS1, MYD88, MYDGF, MYEOV, MYG1, MYH9, MYH9-DT, MYL12-AS1, MYL12A, MYL12B, MYL5, MYL6, MYL6B, MYL6B-AS1, MYLIP, MYLK,
MYLK3, MYNN, MYO15B, MYO19, MYO1A, MYO1C, MYO1E, MYO1G, MYO3B, MYO6, MYO9A, MYO9B, MYOM2, MYOM3, MYRF, MYSM1, MZB1, MZF1, MZT1, MZT2A, MZT2B, N4BP1, N4BP2, N4BP2L1, N4BP2L2,
NAA15, NAA16, NAA20, NAA25, NAA35, NAA38, NAA40, NAA50, NAA50P2, NAA60, NAA80, NAAA, NAB1, NAB2, NABP1, NABP2, NACA, NACC1, NADK, NADK2, NADSYN1, NAE1, NAF1, NAGA, NAGK,
NAGLU, NAGPA, NAIF1, NAMPT, NAMPT-AS1, NANOS3, NANP, NANS, NAP1L1, NAP1L4, NAPA, NAPB, NAPEPLD, NAPSB, NARF, NARF-AS2, NARS1, NASP, NAT10, NAT14, NAT9, NAV2, NAV3, NAXE, NBAS,
NBEAL2, NBN, NBPF11, NBPF25P, NBR1, NBR2, NCALD, NCAPD2, NCAPG, NCAPG2, NCAPH, NCAPH2, NCBP1, NCBP2, NCBP2AS2, NCBP2L, NCBP3, NCDN, NCEH1, NCF2, NCK1, NCK1-DT, NCKAP1L, NCKAP5L, NCKIPSD,
NCLN, NCOA2, NCOA3, NCOA4, NCOA5, NCOA7, NCOR1, NCOR2, NCR3, NCSTN, NDC1, NDC80, NDE1, NDEL1, NDFIP2, NDFIP2-AS1, NDOR1, NDRG1, NDRG4, NDST2, NDUFA10, NDUFA11, NDUFA12, NDUFA13, NDUFA2,
NDUFA3, NDUFA5, NDUFA6, NDUFA6-DT, NDUFA7, NDUFA8, NDUFA9, NDUFAB1, NDUFAF1, NDUFAF3, NDUFAF4, NDUFAF5, NDUFAF6, NDUFAF7, NDUFB1, NDUFB10, NDUFB11, NDUFB2, NDUFB2-AS1, NDUFB3, NDUFB4, NDUFB5, NDUFB6, NDUFB7, NDUFB8,
NDUFB9, NDUFC1, NDUFC2, NDUFC2-KCTD14, NDUFS1, NDUFS2, NDUFS3, NDUFS4, NDUFS5, NDUFS7, NDUFS8, NDUFV1, NDUFV1-DT, NDUFV2, NDUFV2-AS1, NDUFV3, NEAT1, NECAB3, NECAP1, NECAP2, NECTIN1-AS1, NEDD1, NEDD4, NEDD4L, NEDD8,
NEDD8-MDP1, NEDD9, NEGR1, NEIL2, NEIL3, NEK1, NEK10, NEK11, NEK2, NEK2-DT, NEK4, NEK6, NEK7, NEK8, NEK9, NELFA, NELFB, NELFCD, NELFE, NEMF, NEMP1, NEMP2, NEMP2-DT, NENF, NEPRO-AS1,
NET1, NEU1, NEU3, NEU4, NEURL2, NF1, NF2, NFASC, NFAT5, NFATC1, NFE2L1, NFE2L1-DT, NFE2L2, NFE2L3, NFIA, NFIB, NFIX, NFKB1, NFKB2, NFKBIA, NFKBIB, NFKBID, NFKBIE, NFKBIL1, NFKBIZ,
NFRKB, NFU1, NFX1, NFXL1, NFYA, NFYB, NFYC, NGDN, NGLY1, NGRN, NHEJ1, NHERF1, NHLRC1, NHLRC2, NHLRC3, NHSL1, NIBAN3, NICN1, NIFK, NIFK-AS1, NIN, NINJ1, NINJ2, NINJ2-AS1, NINL,
NIP7, NIPA1, NIPA2, NIPAL3, NIPBL, NIPSNAP1, NIPSNAP2, NIPSNAP3B, NISCH, NIT1, NIT2, NKAIN4, NKAPD1, NKAPP1, NKG7, NKIRAS1, NKIRAS2, NKRF, NKTR, NLE1, NLGN2, NLRC5, NLRP1, NLRP4, NMD3,
NME1, NME1-NME2, NME2, NME4, NME5, NME6, NME7, NMNAT1, NMRAL1, NMT1, NMT2, NNT, NOA1, NOAZFP, NOB1, NOC2L, NOC3L, NOC4L, NOCT, NOL10, NOL11, NOL12, NOL3, NOL4L, NOL6,
NOL7, NOL8, NOL9, NOLC1, NOM1, NOP10, NOP16, NOP2, NOP53, NOP56, NOP58, NOP9, NOPCHAP1, NORAD, NOSIP, NOTCH1, NOTCH2P1, NOTUM, NOXA1, NOXO1, NPAS1, NPAT, NPC2, NPDC1, NPEPPSP1,
NPHP1, NPHP3, NPHP3-ACAD11, NPHP3-AS1, NPHP4, NPIPB2, NPL, NPLOC4, NPM1, NPR1, NPRL2, NPRL3, NPTN, NPW, NQO1, NQO1-DT, NR1H2, NR1H3, NR2C1, NR2C2, NR2C2AP, NR2F1-AS1, NR2F2, NR2F2-AS1, NR3C1,
NR3C2, NR4A1, NR4A1AS, NR4A2, NR4A3, NR6A1, NRARP, NRAS, NRAV, NRBF2, NRBP1, NRDC, NREP, NRG1, NRG4, NRL, NRP2, NRSN2-AS1, NRXN2, NRXN3, NSA2, NSD1, NSD3, NSFL1C, NSG2,
NSL1, NSMAF, NSMCE1, NSMCE1-DT, NSMCE2, NSMCE3, NSMCE4A, NSRP1, NSUN2, NSUN3, NSUN4, NSUN5, NSUN6, NT5C, NT5C2, NT5C3A, NT5DC1, NT5DC3, NT5E, NT5M, NTAN1, NTAQ1, NTHL1, NTMT1, NTNG1,
NUB1, NUBP1, NUBP2, NUBPL, NUCB2, NUCKS1, NUCLEOLIN, NUDC, NUDCD1, NUDCD2, NUDCD3, NUDT1, NUDT13, NUDT15, NUDT16, NUDT16-DT, NUDT16L1, NUDT17, NUDT18, NUDT19, NUDT22, NUDT4, NUDT5, NUDT6, NUDT9,
NUF2, NUFIP1, NUFIP2, NUGGC, NUMA1, NUMBL, NUP107, NUP133, NUP153, NUP155, NUP160, NUP188, NUP210, NUP214, NUP35, NUP37, NUP42, NUP50, NUP50-DT, NUP54, NUP58, NUP62, NUP85, NUP88, NUP93,
NUP93-DT, NUP98, NUS1, NUTF2, NUTM1, NUTM2A-AS1, NVL, NWD1, NXF1, NXN, NXPE3, NXT1, NXT2, NYAP1, OARD1, OAS2, OASL, OAT, OAZ1, OAZ2, OAZ3, OBI1, OCEL1, OCIAD1, OCIAD2,
ODAD1, ODAD3, ODAD4, ODAPH, ODC1, ODF2, ODR4, OGA, OGDH, OGDHL, OGFOD2, OGFOD3, OGFR, OGFRL1, OGG1, OGT, OIP5-AS1, OLA1, OLFM2, OMA1, OPA1, OPA3, OPN3, OPRL1, OPTN,
OR7E47P, ORAI1, ORAI3, ORC1, ORC3, ORC4, ORC5, ORC6, ORMDL1, ORMDL2, ORMDL3, OS9, OSBPL10, OSBPL10-AS1, OSBPL11, OSBPL3, OSBPL7, OSBPL8, OSBPL9, OSCAR, OSCP1, OSGEP, OSGEPL1, OSGEPL1-AS1, OSGIN1,
OSGIN2, OSR2, OST4, OSTC, OTOA, OTOP2, OTUB1, OTUB2, OTUD1, OTUD3, OTUD4, OTUD5, OTUD6B, OTUD6B-AS1, OTUD7B, OTULIN, OTULIN-DT, OVCA2, OVOL1-AS1, OXA1L, OXA1L-DT, OXCT1, OXLD1, OXR1, OXSM,
OXTR, P2RX4, P2RX5, P2RX5-TAX1BP3, P2RY10, P2RY11, P2RY8, P3H1, P4HA1, P4HA2, P4HB, PA2G4, PAAF1, PABIR1, PABIR3, PABPC1, PABPC4, PABPN1, PACC1, PACRG-AS3, PACSIN2, PACSIN3, PADI2, PAF1, PAFAH1B1,
PAFAH1B3, PAFAH2, PAG1, PAGR1, PAH, PAIP1, PAK1, PAK1IP1, PAK4, PALB2, PALD1, PALLD, PALM, PAM, PAM16, PAN3, PANK1, PANK2, PANK3, PANK4, PAPLN, PAPOLA, PAPOLG, PAQR3, PAQR4,
PARAIL, PARD6A, PARD6G, PARD6G-AS1, PARGP1, PARK7, PARL, PARN, PARP1, PARP10, PARP12, PARP14, PARP15, PARP16, PARP2, PARP3, PARP4, PARP8, PARP9, PARPBP, PARVB, PARVG, PASK, PATL1, PATL1-DT,
PATL2, PATZ1, PAWR, PAWRP1, PAX6, PAX8, PAX8-AS1, PAXBP1, PAXBP1-AS1, PAXIP1, PAXIP1-DT, PBK, PBLD, PBRM1, PBX2, PBX4, PCAT7, PCBD1, PCBD2, PCBP1, PCBP1-AS1, PCBP2, PCBP3, PCCA, PCCB,
PCDH1, PCDH12, PCDH9, PCDHGA11, PCED1A, PCF11, PCGF1, PCGF3-AS1, PCGF5, PCGF6, PCID2, PCIF1, PCK2, PCLAF, PCM1, PCMTD1, PCNA, PCNX2, PCNX4, PCNX4-DT, PCOTH, PCSK4, PCSK7, PCYOX1L, PCYT1A,
PCYT1B, PDAP1, PDCD1, PDCD11, PDCD1LG2, PDCD2, PDCD2L, PDCD4, PDCD5, PDCD6, PDCD6IP, PDCD7, PDCL, PDCL3, PDE1B, PDE2A, PDE4A, PDE4B, PDE4D, PDE4DIPP6, PDE6D, PDE7A, PDE7B-AS1, PDE8A, PDF,
PDHB, PDHX, PDIA3, PDIA4, PDIA6, PDIK1L, PDK1, PDLIM1, PDLIM4, PDLIM5, PDLIM7, PDP1, PDPR2P, PDS5A, PDS5B, PDSS1, PDSS2, PDXDC1, PDXK, PDXP, PDXP-DT, PDZD11, PDZD2, PDZD8, PDZD9,
PDZK1, PDZRN3, PEA15, PEAK1, PEAK3, PEBP4-AS1, PECAM1, PECR, PEDS1, PEDS1-UBE2V1, PEF1, PEG10, PELI1, PELO, PELP1, PELP1-DT, PEMT, PEPD, PER1, PER2, PES1, PET100, PET117, PEX1, PEX10,
PEX11B, PEX11G, PEX12, PEX13, PEX14, PEX19, PEX2, PEX26, PEX3, PEX39, PEX5, PEX6, PEX7, PFAS, PFDN1, PFDN2, PFDN5, PFKFB3, PFKFB3-AS1, PFKFB4, PFKL, PFKM, PFKP, PFN1, PGAM1,
PGAP2, PGAP3, PGAP4, PGAP6, PGBD2, PGBD4, PGGT1B, PGK1, PGLS, PGLS-DT, PGM2, PGM2L1, PGM3, PGP, PGPEP1, PGRMC1, PGRMC2, PGS1, PHACTR1, PHACTR2, PHAX, PHB1, PHB2, PHC2, PHC3,
PHF1, PHF10, PHF11, PHF12, PHF14, PHF19, PHF2, PHF20, PHF20L1, PHF21A, PHF23, PHF3, PHF7, PHF8, PHIP, PHKA2, PHKB, PHKG2, PHLDA1, PHLDA3, PHLPP1, PHOSPHO1, PHPT1, PHRF1, PHTF1,
PHYH, PI4KA, PIAS1, PIAS2, PIAS3, PIAS4, PIBF1, PICK1, PIDD1, PIERCE1, PIERCE2, PIEZO1, PIEZO2, PIGB, PIGBOS1, PIGC, PIGF, PIGG, PIGH, PIGK, PIGL, PIGN, PIGO, PIGO-AS1, PIGP,
PIGS, PIGT, PIGU, PIGV, PIGX, PIH1D1, PIH1D2, PIK3AP1, PIK3C2A, PIK3C2B, PIK3C3, PIK3CA, PIK3CA-DT, PIK3CB, PIK3CD, PIK3CD-AS1, PIK3CD-AS2, PIK3CG, PIK3IP1, PIK3R1, PIK3R2, PIK3R3, PIK3R4, PIK3R5, PIK3R5-DT,
PIK3R6, PIKFYVE, PILRB, PIM1, PIM2, PIM3, PIMREG, PIN1, PIN1-DT, PINK1, PINX1, PIP4K2A, PIP4K2B, PIP4K2C, PIP4P1, PIP4P2, PIP5K1A, PIP5KL1, PIPOX, PISD, PITHD1, PITPNA, PITPNA-AS1, PITPNB, PITPNM1,
PITRM1, PIWIL4, PJA2, PJVK, PKD1, PKD1P6, PKD2L2, PKHD1L1, PKIA, PKIB, PKIG, PKM, PKMYT1, PKN1, PKN2, PKNOX1, PLA1A, PLA2G4C, PLA2G4D, PLA2G4E-AS1, PLAA, PLAC8, PLAC9, PLAG1, PLAGL1,
PLAGL2, PLAT, PLAUR, PLBD2, PLCB2, PLCB4, PLCD3, PLCG1, PLCL2, PLCXD1, PLD3, PLEC, PLEK, PLEKHA2, PLEKHA3, PLEKHA8, PLEKHB2, PLEKHF2, PLEKHG1, PLEKHG2, PLEKHH1, PLEKHJ1, PLEKHM1, PLEKHM1P1, PLEKHM2,
PLEKHM3, PLEKHO1, PLEKHO2, PLGRKT, PLIN2, PLK1, PLK2, PLK3, PLK4, PLLP, PLOD1, PLPP3, PLPP5, PLPP6, PLPPR2, PLPPR3, PLRG1, PLS1, PLSCR1, PLXDC1, PLXNB3, PLXNC1, PM20D2, PMAIP1, PMEL,
PMF1, PMF1-BGLAP, PMFBP1, PMM1, PMPCA, PMPCB, PMS1, PMS2, PMS2CL, PMS2P3, PMS2P4, PMVK, PNISR, PNKD, PNKP, PNMA1, PNN, PNO1, PNOC, PNP, PNPLA3, PNPLA4, PNPLA6, PNPLA8, PNPO,
PNPT1, PNRC1, PNRC1-DT, PNRC2, POC1B-GALNT4, POC5, POFUT1, POFUT2, POFUT3, POFUT4, POGK, POGZ, POLA1, POLA2, POLB, POLD1, POLD2, POLD3, POLD4, POLDIP3, POLE, POLE2, POLE3, POLE4, POLG,
POLG-DT, POLG2, POLH, POLI, POLK, POLL, POLM, POLN, POLQ, POLR1A, POLR1B, POLR1C, POLR1E, POLR1F, POLR1G, POLR1H, POLR1HASP, POLR2B, POLR2C, POLR2D, POLR2E, POLR2F, POLR2F-AS1, POLR2G, POLR2H,
POLR2J3-UPK3BL2, POLR2J4, POLR2K, POLR2L, POLR2M, POLR3A, POLR3B, POLR3C, POLR3D, POLR3E, POLR3G, POLR3GL, POLRMT, POM121, POM121C, POM121L2, POMGNT1, POMK, POMP, POMT1, POMT2, POMZP3, PON2, POP1, POP4,
POP5, POP7, POR, PORCN, POT1, POU2AF1, POU2F1, POU2F3, POU6F1, POU6F2, PPA1, PPA2, PPAN, PPAN-P2RY11, PPARD, PPARGC1B, PPCDC, PPCS, PPDPF, PPEF1, PPFIA1, PPFIA3, PPFIBP1, PPFIBP2, PPHLN1,
PPIA, PPIB, PPID, PPIE, PPIEL, PPIF, PPIG, PPIH, PPIL1, PPIL2, PPIL3, PPIL4, PPIP5K2, PPM1B, PPM1D, PPM1G, PPM1K, PPM1K-DT, PPME1, PPOX, PPP1CB, PPP1CC, PPP1R10, PPP1R11, PPP1R12A,
PPP1R12A-AS1, PPP1R12B, PPP1R12C, PPP1R13L, PPP1R14A, PPP1R14B, PPP1R15A, PPP1R15B, PPP1R16A, PPP1R16B, PPP1R18, PPP1R2, PPP1R21, PPP1R26, PPP1R35, PPP1R37, PPP1R3B, PPP1R3D, PPP1R3E, PPP1R7, PPP1R8, PPP2CA, PPP2CB, PPP2R1A, PPP2R2A,
PPP2R2D, PPP2R3B, PPP2R5A, PPP2R5B, PPP2R5C, PPP2R5D, PPP2R5E, PPP3CA, PPP3CA-DT, PPP3CB, PPP3CB-AS1, PPP3CC, PPP3R1, PPP4C, PPP4R1, PPP4R2, PPP4R3A, PPP4R3B, PPP4R3B-DT, PPP4R4, PPP5C, PPP5D1P, PPP6C, PPP6R1, PPP6R2,
PPP6R3, PPRC1, PPT1, PPT2, PPTC7, PPWD1, PQBP1, PRAG1, PRAME, PRAME-AS, PRAMENP, PRANCR, PRCD, PRCP, PRDM1, PRDM10, PRDM10-DT, PRDM11, PRDM15, PRDM2, PRDM4, PRDX1, PRDX2, PRDX3, PRDX5,
PRDX6, PREB, PRELID3A, PREP, PREPL, PREX1, PRH1, PRH1-PRR4, PRICKLE1, PRICKLE2, PRICKLE3, PRIM1, PRIM2, PRIMPOL, PRKAA1, PRKAB1, PRKAB1-AS1, PRKAB2, PRKACB, PRKAG1, PRKAG2, PRKAR1A, PRKAR1B, PRKCB, PRKCE,
PRKCH, PRKCI, PRKCSH, PRKD2, PRKDC, PRKRA, PRKRIP1, PRLR, PRMT1, PRMT2, PRMT2IP, PRMT3, PRMT5, PRMT5-DT, PRMT6, PRMT7, PRMT8, PRMT9, PRO1804, PROCA1, PRORSD1P, PROSER1, PROSER2-AS1, PROSER3, PROX1,
PROX1-AS1, PRPF18, PRPF19, PRPF3, PRPF31, PRPF38A, PRPF38B, PRPF39, PRPF39-DT, PRPF4, PRPF40B, PRPF6, PRPF8, PRPS1, PRPSAP1, PRPSAP2, PRR11, PRR12, PRR13, PRR14L, PRR29-AS1, PRR3, PRR4, PRR7, PRRC2A,
PRRC2B, PRRC2C, PRRG2, PRRT1, PRRT3, PRSS2, PRSS27, PRUNE1, PRXL2A, PRXL2B, PRXL2C, PSAP, PSCA, PSD2-AS1, PSD3, PSD4, PSEN1, PSEN2, PSIP1, PSKH1, PSMA1, PSMA2, PSMA3, PSMA3-AS1, PSMA4,
PSMA5, PSMA6, PSMA7, PSMA8, PSMB1, PSMB10, PSMB3, PSMB4, PSMB5, PSMB6, PSMB7, PSMB8, PSMB8-AS1, PSMB9, PSMC1, PSMC2, PSMC3, PSMC3IP, PSMC4, PSMC5, PSMC6, PSMD1, PSMD10, PSMD11, PSMD12,
PSMD13, PSMD14, PSMD14-DT, PSMD2, PSMD3, PSMD4, PSMD5, PSMD6, PSMD8, PSMD9, PSME1, PSME2, PSME3, PSME4, PSMF1, PSMG1, PSMG3, PSMG3-AS1, PSORS1C1, PSPC1, PSPH, PSRC1, PSTK, PSTPIP1, PSTPIP2,
PTAR1, PTBP1, PTBP3, PTCD1, PTCD2, PTCD3, PTCH1, PTCRA, PTDSS1, PTDSS2, PTEN, PTGES3, PTGR2, PTHLH, PTK2, PTK2B, PTK6, PTK7, PTMA, PTP4A1, PTP4A2, PTPA, PTPDC1, PTPMT1, PTPN1,
PTPN11, PTPN12, PTPN18, PTPN2, PTPN22, PTPN23, PTPN23-DT, PTPN4, PTPN6, PTPN7, PTPRA, PTPRC, PTPRJ, PTPRM, PTRH1, PTRH2, PTRHD1, PTS, PTTG1, PTTG1IP, PUDP, PUF60, PUM1, PUM2, PUM3,
PURA, PURB, PURG, PURPL, PUS1, PUS10, PUS3, PUS7, PUS7L, PVT1, PWP1, PWWP2A, PXK, PXMP2, PXN, PXN-AS1, PXT1, PYCARD, PYCR2, PYGM, PYGO2, PYROXD1, PYROXD2, PYURF, QARS1,
QNG1, QPCTL, QRICH1, QSOX1, QSOX2, QTGAL, QTMAN, QTRT1, QTRT2, R3HCC1, R3HCC1L, R3HDM1, R3HDM2, R3HDM2-DT, RAB10, RAB11A, RAB11FIP1, RAB11FIP2, RAB11FIP4, RAB12, RAB13, RAB14, RAB18, RAB1A, RAB1B,
RAB21, RAB22A, RAB26, RAB27A, RAB28, RAB2A, RAB2B, RAB30, RAB30-DT, RAB31, RAB33B, RAB33B-AS1, RAB37, RAB3A, RAB3D, RAB3GAP1, RAB3GAP2, RAB3IL1, RAB40C, RAB43, RAB4A, RAB4A-AS1, RAB4B, RAB5A, RAB5B,
RAB5C, RAB6A, RAB7A, RAB8B, RAB9A, RABAC1, RABEP1, RABEP2, RABEPK, RABGAP1, RABGAP1L, RABGEF1, RABGGTA, RABGGTB, RABIF, RABL6, RAC2, RAC3, RACGAP1, RACK1, RAD1, RAD17, RAD18, RAD21, RAD23A,
RAD23B, RAD50, RAD51, RAD51-AS1, RAD51AP1, RAD51C, RAD52, RAD54L, RAD9A, RAD9B, RAE1, RAET1K, RAF1, RAG1, RAI1, RALA, RALGAPA1, RALGAPB, RALGDS, RALGPS1, RALGPS2, RALY, RAMAC, RAMP1, RAMP2,
RAN, RANBP1, RANBP10, RANBP2, RANBP3, RANBP3-DT, RANBP6, RANBP9, RANGAP1, RANGRF, RAP1B, RAP1GDS1, RAP2C, RAP2C-AS1, RAPGEF1, RAPGEF3, RAPGEF5, RAPGEFL1, RARA, RARG, RARS1, RARS2, RASA1, RASAL2, RASAL2-AS1,
RASGRP2, RASGRP3, RASSF1, RASSF1-AS1, RASSF10, RASSF2, RASSF4, RASSF5, RASSF7, RAVER1, RB1, RB1-DT, RB1CC1, RBAK, RBAK-RBAKDN, RBBP4, RBBP5, RBBP6, RBBP7, RBBP8, RBBP9, RBCK1, RBFA, RBIS, RBL1,
RBL2, RBM10, RBM12, RBM12B, RBM12B-DT, RBM14, RBM14-RBM4, RBM15, RBM15B, RBM17, RBM18, RBM19, RBM22, RBM23, RBM26, RBM26-AS1, RBM27, RBM27-POU4F3, RBM28, RBM3, RBM33, RBM33-DT, RBM34, RBM39, RBM4,
RBM42, RBM43, RBM45, RBM47, RBM48, RBM4B, RBM5, RBM6, RBM7, RBM8A, RBMX, RBMXL1, RBPJ, RBSN, RBX1, RC3H1, RC3H1-DT, RC3H2, RCAN1, RCBTB1, RCBTB2, RCC1, RCC1L, RCC2, RCC2-AS1,
RCCD1, RCE1, RCHY1, RCN1, RCN2, RCOR1, RDH11, RDM1P5, REC8, RECQL, RECQL4, REEP3, REEP5, REEP6, REL, REL-DT, RELA, RELCH, RELT, REPIN1, REPS1, RERE, RESF1, RETREG2, RETREG3,
RETSAT, REV1, REV3L, REX1BD, REXO1, REXO4, REXO5, RFC1, RFC2, RFC3, RFC4, RFC5, RFESD, RFFL, RFK, RFT1, RFTN1, RFWD3, RFX1, RFX2, RFX3, RFX5, RFX5-AS1, RFXANK, RFXAP,
RGL1, RGL2, RGL4, RGS1, RGS14, RGS16, RGS18, RGS19, RGS2, RGS20, RGS22, RGS3, RGS5, RGS6, RGS9, RHBDD1, RHBDD3, RHBDF1, RHBDF2, RHBDL3, RHCE, RHEB, RHEBL1, RHEX, RHOA,
RHOB, RHOBTB3, RHOC, RHOF, RHOG, RHOH, RHOQ, RHOT1, RHOT2, RHOV, RIBC1, RIC1, RIC3-DT, RIC8A, RIC8B, RICTOR, RIDA, RIF1, RILP, RILPL2, RIMOC1, RIMS1, RIN1, RIN2, RIN3,
RING1, RINL, RINT1, RIOK2, RIOK3, RIOX1, RIOX2, RIPK2, RIPOR2, RIPOR3-AS1, RIT1, RITA1, RLF, RLIG1, RLIM, RMC1, RMDN1, RMDN3, RMI1, RMI2, RMND1, RMND5A, RMND5B, RMP24, RMP64,
RMRP, RN7SK, RN7SKP114, RN7SKP141, RN7SKP223, RN7SKP34, RN7SKP9, RN7SL1, RN7SL121P, RN7SL181P, RN7SL2, RN7SL328P, RN7SL32P, RN7SL363P, RN7SL36P, RN7SL38P, RN7SL391P, RN7SL473P, RN7SL521P, RN7SL525P, RN7SL692P, RN7SL784P, RN7SL820P, RN7SL832P, RNA5SP146
